Disease: ileitis
Species: Xenopus tropicalis
Database: Alliance of Genome Resources disease annotations
Description: An inflammatory bowel disease characterized by inflammation located in ileum, has symptom diarrhea, has symptom abdominal pain, often in the right lower quadrant, has symptom weight loss.
Identifier: DOID:0060189
Synonyms: Crohn's ileitis
Parent terms: is a Crohn's disease; is a Ileal Diseases; is a Enteritis
Evidence codes: IEA electronic annotation

Associated genes (3):
- LOC100485927 (toll-like receptor 2 type-2): implicated via orthology, IEA based on Tlr2 (Rno)
- serpina1 (serpin peptidase inhibitor, clade A (alpha-1 antiproteinase, antitrypsin), member 1): implicated via orthology, IEA based on SERPINA1 (Hsa)
- tlr2 (toll like receptor 2): implicated via orthology, IEA based on Tlr2 (Rno)
